Pancreatic Cyst
Homo sapiens, Enrichr library GeDiPNet 2023

Set type: genes associated with a disease
Resource: http://gedipnet.bicnirrh.res.in/

Genes (24):
- B9D1 (B9 domain containing 1)
- B9D2 (B9 domain containing 2)
- CC2D2A (coiled-coil and C2 domain containing 2A)
- CCND1 (cyclin D1)
- CEP290 (centrosomal protein 290)
- CEP55 (centrosomal protein 55)
- CSPP1 (centrosome and spindle pole associated protein 1)
- DZIP1L (DAZ interacting zinc finger protein 1 like)
- MKS1 (MKS transition zone complex subunit 1)
- NPHP3 (nephrocystin 3)
- OFD1 (OFD1 centriole and centriolar satellite protein)
- PKD1 (polycystin 1, transient receptor potential channel interacting)
- PKHD1 (PKHD1 ciliary IPT domain containing fibrocystin/polyductin)
- RBM8A (RNA binding motif protein 8A)
- RPGRIP1 (RPGR interacting protein 1)
- RPGRIP1L (RPGRIP1 like)
- TCTN2 (tectonic family member 2)
- TMEM107 (transmembrane protein 107)
- TMEM216 (transmembrane protein 216)
- TMEM231 (transmembrane protein 231)
- TMEM67 (transmembrane protein 67)
- VHL (von Hippel-Lindau tumor suppressor)
- WDPCP (WD repeat containing planar cell polarity effector)
- WDR19 (WD repeat domain 19)
